Cervical cancer
Homo sapiens, Enrichr library Jensen DISEASES

Set type: genes associated with a disease
Resource: http://diseases.jensenlab.org/

Genes (19):
GATM, INSM1, TAAR6, RAB34, RUBCNL, GP6, SERPINB3, GP5, LMX1A, MAPK8IP1, DLG1, MAPK8IP2, PAX1, TMCC1, NOL7, SERPIND1, ZNF582, UBE3A, PTPRN
